Disease: ovarioleukodystrophy
Species: Homo sapiens
Database: GenCC gene-disease validity submissions
Identifier: MONDO:0020506

Genes (6):
- AARS2 (alanyl-tRNA synthetase 2, mitochondrial): supportive (autosomal recessive, Orphanet) PMID:24808023
- EIF2B5 (eukaryotic translation initiation factor 2B subunit epsilon): supportive (autosomal recessive, Orphanet) PMID:15136673 PMID:20301435
- EIF2B4 (eukaryotic translation initiation factor 2B subunit delta): supportive (autosomal recessive, Orphanet) PMID:15136673 PMID:20301435
- EIF2B3 (eukaryotic translation initiation factor 2B subunit gamma): supportive (autosomal recessive, Orphanet) PMID:15136673 PMID:20301435
- EIF2B1 (eukaryotic translation initiation factor 2B subunit alpha): supportive (autosomal recessive, Orphanet) PMID:15136673 PMID:20301435
- EIF2B2 (eukaryotic translation initiation factor 2B subunit beta): supportive (autosomal recessive, Orphanet) PMID:15136673 PMID:20301435
